response to inorganic substance (GO:0010035)
Rattus norvegicus, miEAA, GO Annotations indirect mature

microRNAs (24):
- rno-miR-1-3p
- rno-miR-132-3p
- rno-miR-144-3p
- rno-miR-150-5p
- rno-miR-15b-5p
- rno-miR-16-5p
- rno-miR-181a-5p
- rno-miR-181d-3p
- rno-miR-21-3p
- rno-miR-21-5p
- rno-miR-212-3p
- rno-miR-216a-5p
- rno-miR-26a-5p
- rno-miR-26b-5p
- rno-miR-290
- rno-miR-29a-3p
- rno-miR-30a-5p
- rno-miR-30b-5p
- rno-miR-30c-5p
- rno-miR-342-3p
- rno-miR-34a-3p
- rno-miR-34a-5p
- rno-miR-351-5p
- rno-miR-98-5p
